Organism: Homo sapiens
Source: Orphanet rare diseases and associated genes

Associated genes (1):
- AIFM1 (apoptosis inducing factor mitochondria associated 1): disease-causing germline mutation(s), PMID:27102849

Disease: Leukoencephalopathy-spondyloepimetaphyseal dysplasia syndrome
A rare genetic neurological disorder characterized by the association of hypomyelinating leukodystrophy with spondylometaphyseal dysplasia. Patients present in infancy with absent or delayed ability to walk independently, slowly progressive motor deterioration, spasticity, ataxia, proximal weakness, and joint contractures. Additional manifestations include mild cognitive impairment, short stature, scoliosis, enlarged and deformed joints, dysarthria, nystagmus, visual defects, and mildly dysmorphic features, among others. Mode of inheritance is X-linked recessive.
Identifier: ORPHA:83629
Parent terms: is a Spondyloepiphyseal dysplasia and spondyloepimetaphyseal dysplasia; is a Leukodystrophy; is a Genetic neurodegenerative disease; is a Rare neurodegenerative disease
